# KLF2 (KLF transcription factor 2)

Organism: Homo sapiens
Source: ChEA3 tissue library, lymphatic
Content: genes co-expressed with the factor in samples of this tissue

Co-expressed genes (300):
PDZD4, PER1, TSC22D3, TAFA1, JUND, IER2, DUSP1, TOB1, DUSP8, FAAHP1, JUNB, JUN, PLK3, RP11-408P14.1, FGFBP2, TAMALIN, ZFP36L2, NFKBIZ, RASA3, MOB2, RGCC, MRGPRD, CTD-2073O6.1, PHF1, CSRNP1,
LIME1, GZMH, MYLIP, AGPAT4, ORAI1, PATL2, RPSAP14, POU6F1, RPS15P9, MCL1, PPP2R2DP1, TTC16, KAT2B, SMAD7, TBX21, SIGIRR, FOSB, RPS12P21, VAMP2, RP11-779O18.2, IL11RA, AREG, IGLV3-13, TSPYL2, PPP1R15A,
FOSL2, ZDHHC20P1, SLC1A7, TPT1P7, ASTL, RP4-583P15.14, PTGER4, PBXIP1, DUSP2, CTB-127M13.1, CBX7, RP11-475C16.1, DPEP2, BEX5, IGLV3-12, RUNX3, RPS2P24, PCSK7, RPS9, FRS3, RHOXF1, GZMM, NSMCE3, MECP2, NLRP3,
ZFP36, TULP2, RNF139, RP11-692N5.2, WNT10B, RPL31P47, ATF3, HECA, PPP1R15B, ATG2A, ABHD17A, NLRP1, S1PR5, RFPL2, RPS12, JOSD1, METRNL, PIK3IP1, CBX3P2, GDPD3, MINK1, CH507-42P11.8, TRBV7-6, TEDC1, PNRC1,
EMD, POFUT2, ARL4C, CLDND2, CTD-2576F9.1, NR4A1, MAGEE1, AC004985.12, GML, WNT1, MLLT6, ADGRB1, BTG1, FCHSD1, TMX4, STX5, RNF166, PPP2R5A, GADD45B, DUSP5, TNFSF12, MTND5P11, BAIAP3, DDIT3, TRAV25,
KLF9, CHKB-CPT1B, AC006449.1, AC006449.2, TRADD, ANKRD13D, ISG20, TNFAIP3, PIP4P1, SAP25, MRNIP, RTP5, CROCCP1, CLK1, NAP1L2, JMJD7-PLA2G4B, CMTM3, GRM2, S1PR4, KLF6, ZNF628, KRTAP12-3, CRYBG1, ZBTB4, TIPARP,
RP11-274B21.4, PKD1P1, HEXIM1, PLCH2, TAGAP, SMIM35, ASXL1, PBX4, RSAD1, BRD2, ZFAND5, HABP4, RP11-641D5.1, TRBV3-1, RP1-153P14.3, RASA4CP, FTH1P22, ARID5A, HCG4P11, KCNK7, RP11-686D22.10, RASGRP2, DIP2A, HLA-F, PIGA,
RPS2P5, MRPL10, TRAV14DV4, RP11-114H7.1, RPL9P8, STIMATE-MUSTN1, RNF115, R3HDM4, SBDSP1, RPS29, TGFB1, VPS37B, ZNF276, EGR1, FAM229A, ARRDC2, BTN2A1, MARCHF9, MTND1P27, YPEL5, ZNF831, CA11, DHRS12, FBXO33, CCNHP1,
HCG4P5, CXCR4, MIDN, WNT7A, RP11-361M4.1, CHMP4BP1, LPAR2, RPS26P43, RNF125, REXO1, ERF, TOMM7, ZNF394, CDC25B, PRDM1, LFNG, TRBV7-3, RPS27, IKBKB, SOCS1, CST7, KMT2B, PI4KAP2, RPS12P28, ANKK1,
CACNA1I, SRSF7, SLC2A3, TXNIP, RTL5, IFRD1, BICD1P1, DNAH1, XXCOS-LUCA11.5, CITED2, TNFSF9, CACNA2D2, SYTL1, SF1, PARP8, RP11-274B21.3, RALGDS, CYP2F1, NSG1, LMBR1L, NLGN3, ZDHHC11B, RPL9P31, ASPRV1, FCRL6,
BICRA, CAMK2G, NR1H2, MATK, MYBL1, LYRM9, JSRP1, ZNF783, PNMA5, DEDD2, TRBV2, NAP1L5, PKD1P6, CARNS1, SYTL3, TSEN54, TRAV8-4, KHNYN, HSD17B11, PNPLA2, STX16-NPEPL1, PFDN5, ATG4D, GNL1, CD5,
DNM1P31, BRDT, CDC42SE1, LY6G5B, TERF2IP, UBC, CSNK1D, INO80B-WBP1, EGR4, SOCS3, EIF4A2P3, SSBP4, ZBTB22, IFFO2, RP11-548N1.1, ZNF331, HLA-E, RP11-693N9.2, TNK1, IL10RA, TATDN2, LMF2, CDKN1B, SBDS, C17orf107
